# mir636

Organism: Homo sapiens
Source: Harmonizome dataset GeneRIF Biological Term Annotations
Set type: biological term
Association: gene-biological term associations from literature-supported statements describing functions of genes
Measurement: association by literature curation

microRNA 636. microRNAs (miRNAs) are short (20-24 nt) non-coding RNAs that are involved in post-transcriptional regulation of gene expression in multicellular organisms by affecting both the stability and translation of mRNAs. miRNAs are transcribed by RNA polymerase II as part of capped and polyadenylated primary transcripts (pri-miRNAs) that can be either protein-coding or non-coding. The primary transcript is cleaved by the Drosha ribonuclease III enzyme to produce an approximately 70-nt stem-loop precursor miRNA (pre-miRNA), which is further cleaved by the cytoplasmic Dicer ribonuclease to generate the mature miRNA and antisense miRNA star (miRNA*) products. The mature miRNA is incorporated into a RNA-induced silencing complex (RISC), which recognizes target mRNAs through imperfect base pairing with the miRNA and most commonly results in translational inhibition or destabilization of the target mRNA. The RefSeq represents the predicted microRNA stem-loop. [provided by RefSeq, Sep 2009] (NCBI Entrez Gene Database, 693221)

Genes (2):
- MIR636 (microRNA 636)
- SLC25A5 (solute carrier family 25 member 5)
